# ZSCAN20 (zinc finger and SCAN domain containing 20)

Organism: Homo sapiens
Source: ChEA3 tissue library, retina
Content: genes co-expressed with the factor in samples of this tissue

Co-expressed genes (300):
CD160, GGNBP1, RP11-99A14.1, LEAP2, NME6, EBLN2, RP11-114M5.1, C6orf163, RP11-526D8.11, AIG1P1, RP11-797J4.1, CICP27, CLDN18, DCLRE1C, C3orf49, ZNF90P1, KCNMB3, TSSC2, ZNF786, GJD4, LRRC19, DCDC2B, RP11-15J10.9, ETF1P2, DGKH,
RP11-345P4.6, MSS51, SPDYE9, RP11-491H9.3, CFAP20DC, RP11-157K17.5, RP11-705C15.2, CTD-2179L22.1, TIMM23B, TAF2, PFN1P2, RP11-160A9.3, ZNF485, HNRNPA1P68, BMS1P2, RP11-767L7.1, TAS2R30, RP11-767N6.2, ZNF621, RP11-631M6.3, RP11-23J9.7, POM121L7P, RP11-317B17.4, SLC23A1, RP11-72B4.2,
RPL32P3, HMGB3P14, NANOGP5, POMK, RP11-403D15.1, DNAJC24, OFD1P17, TTC16, TAS2R3, KNOP1P2, RP11-474D14.2, ZNF623, TRNT1, RP11-767L7.2, DUSP28, ECT2L, RP11-677M14.6, DIO1, NOL9, TATDN1P1, HSPE1P13, AP004289.2, AC005752.10, RP11-85D18.1, RNF32,
MTBP, NUDT13, NUP43, CNTLN, RP11-201O14.1, RP11-351O1.4, PUS10, RP11-428G5.7, RP11-503N18.5, RP11-526K21.2, NDUFB5P1, NSRP1P1, RP11-397P13.6, AC003989.4, MAPK6P3, EXOSC3, MTRF1, C1GALT1P1, RP11-445J14.1, SPDYA, SLC35E2A, CCNB3P1, CEP57L1, RP11-123N4.4, AC000367.1,
RP11-288H12.3, AMZ1, CCDC142, AC092881.1, AP004289.1, PRSS48, ANGPTL3, EEF1B2P7, RP5-849H19.2, TAS2R4, RP11-308D16.2, FCF1P5, RP11-603K19.1, CDCA4P1, AP004290.1, RP11-731D1.1, RP11-330C7.3, GPR21, SMARCE1P1, PRSS37, RP11-617J18.1, GJB7, SLC60A2, ATP6V1G1P7, RP11-393I2.2,
TMEM14EP, COL10A1, RPS15AP10, SUGT1P2, RP11-144O23.8, AC003989.3, GJA1P1, CRYZP1, RP11-662B19.1, RP11-536L3.4, PHB1P12, KRT18P31, RP11-420A21.1, RIMKLBP2, GDF7, RP11-475E11.2, MTND4P15, ACSBG1, RP11-483G21.3, SYCP3, TERB2, IQCC, AC097721.1, RP11-10L12.2, AC073333.1,
MRE11, RP11-474L11.5, RP11-289A15.1, ZNF75BP, CFAP206, ACTR3BP4, TAS2R18P, AC016549.1, RP11-24B13.2, RP11-188C12.2, SHOC1, GS1-124K5.2, TNPO1P1, PRH2, RP11-30L15.4, RP11-211A18.2, ZMYM1, RP3-472M2.2, HMGN2P46, RP11-100G15.12, SYT15, AC079807.3, CNTF, RP11-575G13.2, PRMT1P1,
RP4-591B8.2, RP11-453E17.4, RP4-682C21.2, RP11-432B6.1, NUP35, RP11-95I19.2, CTD-2339M3.1, ZNF852, RP11-553D4.2, GVQW1, RP11-462B18.1, SUMO4, RP11-834C11.7, CLCC1, RP4-814D15.1, TIRAP, MFSD2B, SRFBP1, TAS2R31, RP11-312B8.2, HMGB3P9, RP11-173G21.1, RP11-762H8.2, ILF2P1, RP4-633I8.3,
SRP72P2, RP11-397P13.7, CTD-2381F24.1, FAM186B, RP11-162G10.1, RP4-728D4.3, RP1-27O5.3, AC019070.1, RP11-290L1.4, SLC2A3P4, AC073052.1, RP11-21M7.2, RP11-2J18.1, ANAPC1, ATP5PBP1, LDHAL6A, ZNF35, CTD-2083E4.5, RP11-532F6.2, GTF2H2C, PP2D1, RP11-288K12.1, HSPA8P15, RP11-484D2.3, CYP20A1,
RAD17P2, RP11-124L9.1, OAZ3, SUMO2P8, INVS, GUSBP1, RP11-351O1.3, TCL1A, HNRNPRP1, RP3-415N12.1, ZSCAN4, TAS2R19, POU5F1P4, CLDN20, FABP7P1, RPL7P7, IFT56, PRELID1P3, AC129778.2, AC023271.1, PIGFP2, AC140076.1, RNF169, AC004980.10, TRMT44,
RP3-509L4.3, AC007000.10, CTD-2349B8.1, HNRNPA1P14, RP11-473O4.1, RP11-380G5.3, COX6CP14, C8orf76, PHB1P6, ORC2, RP11-1023L17.1, PRDX2P3, SNRPGP18, CRIPTOP6, APOF, RP11-477E3.2, TAS2R50, RP11-568G11.4, TAS2R13, RP11-235P11.1, RP11-181D18.4, RP11-1264N5.1, RP11-310N16.1, AC009967.3, SPICE1,
AC006461.2, GUSBP4, PPP1R8P1, PROX2, TAS2R10, RP11-365F18.3, NTAN1P2, RP11-576C12.1, RP11-46A10.8, MCCD1, RP11-337A23.5, OR4F3, DDX18P5, ZNF696, RP11-320L11.2, AC083875.2, RPS20P15, TAS2R15P, AC159540.14, RP11-271C24.3, RP11-451O13.1, TAS2R64P, TRAF6, AC010900.2, ZNF215
